Organism: Homo sapiens
Source: miEAA, miRWalk GO mature

microRNAs (191):
hsa-miR-425-5p, hsa-miR-126-3p, hsa-miR-338-3p, hsa-miR-195-5p, hsa-miR-31-5p, hsa-miR-143-3p, hsa-miR-1-3p, hsa-miR-146b-3p, hsa-miR-223-3p, hsa-miR-146a-5p, hsa-miR-128-3p, hsa-miR-802, hsa-miR-520g-3p, hsa-miR-20a-5p, hsa-miR-33a-5p, hsa-miR-132-3p, hsa-miR-16-5p, hsa-miR-130b-5p, hsa-miR-365a-3p, hsa-miR-423-5p, hsa-miR-302b-3p, hsa-miR-935, hsa-miR-93-3p, hsa-let-7e-5p, hsa-miR-186-5p,
hsa-miR-20b-5p, hsa-miR-122-5p, hsa-miR-375-3p, hsa-miR-335-5p, hsa-miR-484, hsa-miR-409-3p, hsa-miR-124-3p, hsa-miR-18a-3p, hsa-miR-769-5p, hsa-miR-30a-5p, hsa-miR-30a-3p, hsa-miR-106a-5p, hsa-miR-378a-5p, hsa-miR-150-5p, hsa-miR-372-3p, hsa-miR-192-5p, hsa-miR-324-5p, hsa-miR-301a-3p, hsa-miR-504-5p, hsa-miR-766-3p, hsa-let-7b-5p, hsa-miR-320a-3p, hsa-miR-145-5p, hsa-miR-30c-5p, hsa-miR-449a,
hsa-miR-103a-3p, hsa-miR-21-5p, hsa-miR-342-5p, hsa-miR-181b-5p, hsa-miR-630, hsa-miR-370-3p, hsa-miR-32-5p, hsa-miR-877-3p, hsa-miR-96-5p, hsa-miR-519c-3p, hsa-miR-106b-3p, hsa-miR-29a-3p, hsa-miR-19a-3p, hsa-miR-429, hsa-miR-203a-3p, hsa-miR-149-5p, hsa-miR-200a-3p, hsa-miR-1301-3p, hsa-miR-302d-3p, hsa-let-7i-5p, hsa-miR-590-3p, hsa-miR-126-5p, hsa-miR-130a-3p, hsa-miR-98-5p, hsa-miR-191-5p,
hsa-miR-34c-5p, hsa-miR-148a-3p, hsa-miR-141-3p, hsa-miR-23a-3p, hsa-miR-10a-5p, hsa-miR-181a-5p, hsa-miR-19b-3p, hsa-miR-324-3p, hsa-miR-125b-5p, hsa-miR-425-3p, hsa-miR-100-5p, hsa-miR-877-5p, hsa-miR-374b-5p, hsa-miR-340-5p, hsa-miR-219a-5p, hsa-miR-26b-5p, hsa-miR-27b-3p, hsa-miR-183-5p, hsa-miR-133a-3p, hsa-miR-361-5p, hsa-miR-1229-3p, hsa-miR-125a-5p, hsa-miR-140-5p, hsa-miR-181c-5p, hsa-miR-208a-3p,
hsa-miR-378a-3p, hsa-miR-24-2-5p, hsa-miR-503-5p, hsa-miR-181d-5p, hsa-miR-330-3p, hsa-miR-296-3p, hsa-miR-26a-5p, hsa-miR-339-5p, hsa-miR-199a-3p, hsa-miR-222-3p, hsa-miR-23b-3p, hsa-miR-205-5p, hsa-miR-454-3p, hsa-miR-107, hsa-miR-30e-5p, hsa-miR-1260b, hsa-miR-10b-5p, hsa-miR-1296-5p, hsa-miR-147a, hsa-miR-377-3p, hsa-miR-455-3p, hsa-miR-331-3p, hsa-miR-15a-5p, hsa-miR-138-5p, hsa-miR-383-5p,
hsa-miR-671-5p, hsa-miR-1226-3p, hsa-miR-193b-3p, hsa-miR-633, hsa-miR-7-5p, hsa-miR-34b-5p, hsa-miR-153-3p, hsa-miR-29c-3p, hsa-miR-194-5p, hsa-miR-424-5p, hsa-miR-93-5p, hsa-let-7i, hsa-miR-210-3p, hsa-miR-101-5p, hsa-miR-24-3p, hsa-miR-346, hsa-miR-200b-3p, hsa-miR-130b-3p, hsa-miR-30b-5p, hsa-miR-3144-3p, hsa-miR-106b-5p, hsa-miR-17-5p, hsa-miR-196b-5p, hsa-miR-204-5p, hsa-miR-373-3p,
hsa-miR-155-5p, hsa-miR-211-5p, hsa-let-7d-5p, hsa-miR-101-3p, hsa-miR-136-5p, hsa-miR-25-3p, hsa-miR-22-3p, hsa-miR-483-3p, hsa-miR-215-5p, hsa-miR-519d-3p, hsa-miR-451a, hsa-miR-296-5p, hsa-miR-9-5p, hsa-miR-221-3p, hsa-miR-199a-5p, hsa-miR-92a-3p, hsa-miR-744-5p, hsa-miR-520h, hsa-miR-421, hsa-miR-148b-3p, hsa-let-7a-5p, hsa-miR-185-5p, hsa-miR-199b-5p, hsa-miR-200c-3p, hsa-miR-15b-5p,
hsa-miR-18a-5p, hsa-miR-20a-3p, hsa-let-7c-5p, hsa-miR-92b-3p, hsa-miR-134-5p, hsa-miR-423-3p, hsa-miR-34a-5p, hsa-miR-182-5p, hsa-miR-29b-3p, hsa-miR-652-3p, hsa-miR-224-5p, hsa-miR-615-3p, hsa-miR-218-5p, hsa-miR-374a-5p, hsa-miR-34b-3p, hsa-miR-212-3p

microRNA set: GO0001666 response to hypoxia
